Dual hijack model of Vif in HIV infection
Homo sapiens, miEAA, miRPathDB WikiPathways mature

microRNAs (5):
hsa-miR-100-5p hsa-miR-4724-5p hsa-miR-365b-3p hsa-miR-365a-3p hsa-miR-92a-3p
